Organism: Homo sapiens
Source: miEAA, miRTarBase mature

microRNAs (68):
hsa-miR-1273h-5p, hsa-miR-130a-3p, hsa-miR-130b-3p, hsa-miR-1468-3p, hsa-miR-148a-3p, hsa-miR-148b-3p, hsa-miR-149-3p, hsa-miR-152-3p, hsa-miR-181a-5p, hsa-miR-194-3p, hsa-miR-19a-3p, hsa-miR-19b-3p, hsa-miR-301a-3p, hsa-miR-301b-3p, hsa-miR-30b-3p, hsa-miR-3192-5p, hsa-miR-34a-5p, hsa-miR-34c-5p, hsa-miR-3613-3p, hsa-miR-3666, hsa-miR-3689a-3p, hsa-miR-3689b-3p, hsa-miR-3689c, hsa-miR-3689d, hsa-miR-377-5p,
hsa-miR-4252, hsa-miR-4295, hsa-miR-4486, hsa-miR-449a, hsa-miR-449b-5p, hsa-miR-454-3p, hsa-miR-455-3p, hsa-miR-4649-5p, hsa-miR-4728-5p, hsa-miR-4793-3p, hsa-miR-490-3p, hsa-miR-508-5p, hsa-miR-548aj-5p, hsa-miR-548au-3p, hsa-miR-548aw, hsa-miR-548f-5p, hsa-miR-548g-5p, hsa-miR-548x-5p, hsa-miR-6086, hsa-miR-6134, hsa-miR-6499-3p, hsa-miR-6512-3p, hsa-miR-6516-5p, hsa-miR-661, hsa-miR-6720-5p,
hsa-miR-6729-5p, hsa-miR-6779-5p, hsa-miR-6780a-5p, hsa-miR-6781-5p, hsa-miR-6785-5p, hsa-miR-6799-5p, hsa-miR-6849-3p, hsa-miR-6851-5p, hsa-miR-6877-5p, hsa-miR-6880-5p, hsa-miR-6883-5p, hsa-miR-7106-5p, hsa-miR-7150, hsa-miR-766-3p, hsa-miR-7703, hsa-miR-7847-3p, hsa-miR-7851-3p, hsa-miR-939-3p

microRNA set: BMP3
